Atoh1 (atonal bHLH transcription factor 1)
Mus musculus, ChIP-Atlas target genes

Method: ChIP-seq peaks within 1 kb of the transcription start site, averaged over public experiments; at most 1,000 genes are listed

Genes ranked by mean peak score (1000):
Hes6, Sult2b1, Rimbp3, Ablim1, Nr4a3, Slc29a1, Cbfa2t3, Eps8l2, Deaf1, Erbb3, Sertad2, Rapgef3, Zfp513, Hectd4, Nipal3, Ptov1, Kat8, Pomgnt2, Rgs17, Gid4, Grb2, Gigyf2, Ccdc149, H3f3b, Castor2,
Xkr4, Tsku, Pkn1, Tubb2b, Maml3, Mapk7, Ypel3, Atp13a1, Pld2, Tshz2, Mpp7, Akap10, Nbeal2, Mafk, Osbpl5, Barx2, Necap1, Ovol1, Kxd1, Zfp433, Gm32687, Usp21, Rab11fip1, Cfl1, Ggnbp2,
Smim13, Krtap10-33, Nol4l, Phf1, Vil1, Vps26c, Golga7, Pkm, Spata6, Cic, Ttll7, Aco1, Cmas, Atp8b1, Tmem203, Ndor1, Cbx5, Ucp2, Stat6, Ints9, Hmbox1, Usp43, 2900026A02Rik, Fndc3b, Ube2d3,
Slc6a6, Irf1, Mcfd2, Mon2, Septin5, Ephb2, Spred1, Sox9, Azin1, Kdm4c, Nbea, Insig2, Aktip, Glg1, Hmga1b, Hmga1, Cyrib, H2-K1, Crebl2, Zc3h7a, Kmt2c, Ppp2r2a, Trir, Mapkap1, Asb8,
Hcfc2, Tpd52, Sspn, Mob4, Tmem131l, Tmem39b, Hid1, Serinc2, Zhx3, Mctp1, Lin9, Ptpn23, Gpam, Abcf1, Spint2, Nfatc2, Nckap1, Tspan4, Polr2l, Mysm1, Syngr2, Usp53, Ndrg1, Dyrk2, Clic4,
Tecpr2, Cinp, Ubxn10, Ppp2r1b, Myo10, Camta2, Hoxa11, Zc3h4, Psmg2, Cep76, Gpd1, Polr1d, Lnx2, Cmtm7, Wsb2, Nbas, Ppm1l, Tgfbr2, Rufy1, Dnajb12, Mafa, Mlph, C9orf72, Fkbp3, Unc93b1,
Mfsd6, Leng8, Dstyk, Rsad1, Gpd1l, Bcl7a, Trappc9, Ercc4, Serinc3, Bspry, Agap1, Rai2, Naa50, Atp6v1a, Srcap, Txnip, Psen1, Pdk3, Morc4, Med26, Inava, Ap5b1, Washc5, Nsmce2, Myh9,
Mtus1, Kcnk1, Ampd3, Fbxo21, Tnk2, Pip4p1, Jun, Dux, Dctn1, Plekhm3, Smad7, Fhip2a, Dhx9, C2cd4c, Nckap5l, Ubl5, Fbxl12, Spib, Slc44a2, Carhsp1, Anapc5, Wdtc1, Prkce, Chmp7, Chic2,
Bhlha15, Trim37, Rabgap1, Bzw1, Terb1, Bmp6, Dsg2, Cltb, Dmpk, Sgsm1, Txlna, Trp53inp2, Calm3, Magi3, Wdsub1, Hapln4, Hsdl1, Dnaaf1, Crip2, Trim2, Tmem181a, Slc35b2, Zdhhc1, Repin1, Cnp,
Pcbd1, Atosb, Zbtb25, Zbtb1, Casd1, Tfap4, Sipa1l2, Ppp3ca, Gatad2a, Gpd2, Irag2, Edc3, Rit1, Tmtc1, Itm2b, Zfp219, Glt1d1, Lmbr1l, Hopx, Zfp3, Rpp25l, Lmna, Unc5a, Birc2, Prkag2,
Ttc7, Cystm1, Clcn4, Nab1, Oasl1, Fastk, Uaca, Rnf8, Dnaaf2, Atoh8, Pdcd6ip, Vps37a, Cnot7, Dynll1, Arhgef16, Atrnl1, Vwa8, Ap1g1, Mfng, Lrrc8d, Kif13b, Dll3, Coq7, Tpm1, Olig3,
Rassf3, Nfkbiz, Slc22a23, Nfia, Vat1, Tpmt, Osbpl8, Kdm1b, Calml4, Mycl, Nmnat3, Fuca2, Grin1, Rfc1, Aph1a, Ube2l3, Hsp90ab1, Morf4l2, Fam13b, Ctdsp2, Tmem234, Eif3i, Mxi1, Arfip1, Tmem41a,
Raf1, Camk1d, Vps54, Tmem120b, Kdm2a, Atp2b1, Clmn, Rab5b, Tbc1d1, Micu2, Setx, Reep5, Atad1, Ranbp3, Mgll, Kmt2a, Mdm4, Dctn6, Tram1, Nucleolin, Rnf187, Usp35, Kctd21, Fam107b, Zfp710,
Rassf1, Fam171a1, Camsap3, H2-Q9, H2-Q7, Aftph, Senp1, Pfkm, Chtop, Ccdc166, Ythdf3, Il17rd, Dctn2, Zfp740, Vgll4, Gm9949, Adrb2, Heatr5a, St14, Megf8, Snap47, Jmjd4, Rrbp1, Map3k3, Gab2,
Strn3, Ap4s1, Gpatch8, Esd, Slc66a2, Nectin1, Itpkc, Tmem87b, Tlnrd1, Mesd, Fbxo43, Eno3, Wnt5b, Slc35a5, Fam53c, Calm2, Atg3, Nr2f2, Zscan25, Zfp36l1, Rnf14, Tsr3, Gnptg, C1galt1, Cttn,
Puf60, Dazap1, 9430038I01Rik, Dph6, Cux1, Csrnp1, Inka1, Large2, Med13, Lrba, Adnp, Arf6, Tmem80, Zfp553, Washc1, Wfs1, Sox4, Pick1, Pwwp2b, H2-Q8, H2-Q6, Tent5a, Dach2, Ctnna1, Nod1,
H2-DMa, Brd2, Mrpl23, Ring1, Exosc8, Cdk4, Alg5, Rnf39, Rexo1, Pink1, Actr3, Gsdme, Eif4b, Mrfap1, Gar1, Akt2, Rnf44, Nedd4, Kansl1, Lpar5, Grk2, Slain1, Fank1, Dhx32, Tpp2,
Bnip3l, Slc7a6, Pvr, Limk2, Hivep2, Tcea3, Lrp12, Samm50, Aldh4a1, Tmcc3, Sqstm1, Dennd4c, Ttc17, Smarcc1, Erdr1x, Acaa1a, Tmem217, Tbc1d22b, Psip1, Wdr45b, Mrgpre, Elf4, Prkca, Nhlrc2, Ifnlr1,
Dclre1a, Slc5a6, Klf4, Atraid, Erlin1, Slc38a12, Nat9, Dpy19l3, Ptprj, Zbtb18, Neurl1b, Arhgap32, Tuba1a, Fancc, Pja1, Edem2, Fam98a, Ccdc88c, Patj, Lpp, Sema3f, Dusp3, Hapstr1, Naa30, Sh3bgrl2,
Plpp2, Coro6, Borcs6, Ncoa4, Brpf1, Yrdc, Pcnx1, Nsd3, 1110065P20Rik, Srsf2, Rasef, Mfsd11, Hmga2, Mlycd, Lyst, Wipi2, Syncrip, Zfp787, Wasl, Sh3gl1, LOC114841036, Gga2, Fkbp2, Ube2i, Zfp664,
Ccdc92, Matcap1, Pcx, Rell1, Stat3, Il17rb, Chdh, Panx1, Ocln, Mospd3, Syne3, Sp2, Mturn, Btbd8, Vamp4, Epb41l5, Dennd1a, Pak1, Thra, Parp16, Pias1, Lnpep, AI661453, Cimip3, Trak2,
Tbc1d8, Plcl2, Atp6v1h, Rhbdd3, Plekha1, Natd1, Ewsr1, Ppp5c, Slc25a11, Rp9, Rnf167, Phldb3, Klf10, Ankrd17, 0610030E20Rik, Rb1, Syf2, Lmo4, Gins1, Psmc4, Prmt6, Jmy, Hint1, Sirt7, Gsk3b,
Rpl36, Pkd2l2, Znhit1, Plod3, Hdac11, Bpnt2, Zbtb35, Ykt6, Smg9, Ccm2, Tut7, Gse1, Bmp7, Pip4k2c, Rps29, Herpud2, Ccar2, Rassf7, Krt80, Tarbp1, Med10, Tbc1d14, Retreg1, Pcdh17, Vps29,
Rad9b, Cutc, Cox15, Arfgef2, Retreg2, Ppp4c, Cnppd1, Sel1l3, Fbxo6, Zfp868, Sfi1, H2-L, H2-D1, Pthlh, Nrbf2, Nfatc1, Ube2l6, Tuba4a, Osbpl10, Lrch3, Zfp335, Spast, Ice2, Ddx5, Exoc6,
Ipo9, Zfp869, Nudcd1, Eny2, Ppp1r8, Zfp568, Eif4g3, Ddx42, Ccdc47, Zfp687, Tet3, Msh3, Mbd2, Lmnb1, Lgalsl, Itpripl2, Dhfr, Dapk1, Clic1, Ssr1, Serf2, Zfp810, Mlx, Gnpda1, Abr,
Ubtd1, Mms19, Fbxo25, Stard10, Spata33, Chmp1a, Siah2, Msl1, Supt5, Snx12, Sipa1l1, Inppl1, Eif3m, Pierce2, Ccpg1, Vwa2, Katnbl1, Hnrnpul1, Triap1, Pold3, Kdm1a, Gatc, Fitm2, Cpm, Ano10,
Spryd3, Cd2ap, Gna13, Galk2, Ezr, Naa15, Met, Slc52a2, Fbxl6, Cops2, Acot7, Smim14, Xpo1, Wdr43, Pus10, Slc60a2b, Armc5, Zfp696, Hexim2, Dffb, Cep104, Zfp655, Zbtb43, Tasp1, Sgms1,
Klhl42, Zfyve27, Sun1, Pex14, Desi2, Vma21, Hes1, Fem1c, Creb3l1, Ammecr1l, Xpnpep1, Slc68a1, Ing2, Fbxw4, Afmid, Larp4, Msl2, Dram2, Cept1, Prdm10, Ndrg2, Slain2, Osbpl1a, Shprh, Lsr,
Fam187b, Taf4, Mtfr1, Prkcd, Zfc3h1, Thap2, Rhbdd1, Dag1, Taok1, Bbc3, Fgfr3, Psme3, Faf1, Pigm, H2-Q2, Krtap9-20, B4galnt1, Arf1, Gstm1, Acbd3, Zfp428, Tle5, Mtfr1l, Eid1, Arrb1,
Uqcrfs1, Klhdc8b, Ccdc71, Tmc6, Rreb1, Klf11, Dnajc16, Sema6d, Nudt19, Gab1, Epb41, Sowahc, Septin10, Nr2f6, 9530068E07Rik, Tpst2, Nfe2l2, Msi2, Hmgcr, Myo5c, Mmadhc, Cnn3, Cers6, Arap2, Tmem170b,
Rpl5, Krtap16-1, Utp15, Sil1, Hspg2, Arhgef12, Ankra2, Zfp647, Tamm41, Hnrnpdl, Bhlhe40, Adprs, Glt28d2, Ahdc1, Vars2, Usp2, Tmem51, Nectin2, Cbx8, Atp1a1, Stxbp2, Rab3d, Dcp1b, Zyx, Trib1,
Slc12a6, Lrrc8b, Rabep1, Asxl2, Lmnb2, Mideas, Blmh, Tmtc4, Raet1e, Raet1c, Raet1b, Mettl23, Ivns1abp, Zc3h14, Sync, Pkd1, Det1, Slc12a7, H2-Q4, Fnbp1, Poc1b, Galnt4, Dpysl2, Dap, Ttc22,
Pde5a, Ubtd2, Bend3, Prrc1, Ankrd46, 1700025G04Rik, Cdk20, Uso1, Peli2, Itpr3, G3bp2, Creb1, Rcor2, Nectin3, Dixdc1, Esyt1, Dop1b, Smad5, Zfp607b, Nrip1, Lypd8, Immp2l, Atpaf1, Slc39a9, Mtch1,
Erh, Abcb10, Rtn2, Mob1b, Nub1, Zfp667, Unk, Stmn1, Kiz, Asb1, Nutf2, Man1a, Uchl5, Ro60, Cc2d1b, Npdc1, L3mbtl3, Klc3, Vsig10, Vars1, Eri3, D17H6S56E-5, Cgrrf1, Cactin, Arnt,
Vps8, Sugct, Mplkip, Arhgap12, Rusc1, Fam117b, Tcte2, Map1lc3b, Iqgap1, Afdn, Zfp622, Hacd2, Tsen54, Tdp2, Ovol2, Oga, Mrpl45, Dusp28, Acot13, Tmbim1, Ostm1, Glrx3, Fchsd2, Cmpk1, Virma,
Tsga10, Sugt1, Nat8, Gtf2i, Spry1, Large1, H2aj, Smarca4, Pigv, Ndufa10, Hdac1, Proser2, Gpr107, Arpc1b, Tmem184a, Rbck1, Tspan13, Tgif2, Clptm1l, Vti1b, Ninj1, Lcorl, Zfand5, Srrt, Pafah1b3,
Eif4g2, Zbtb5, Krtap10-4, H2-T7, Atp5mc2, 2510009E07Rik, Snx8, Kmt2b, Naip2, Gyg1, Epcam, Lsm14b, Cmtm4, Tiparp, Tpt1, Ifi27l2b, Fut4, Dynlrb1, Cpeb2, 4921524J17Rik, Ttc13, Senp8, Ralbp1, Myo9a, Ltbr,
Kctd18, Dclre1b, Arv1, Ap4b1, Akap19, Tanc1, Kdm5c, Cdk16, Pcdh19, Nle1, Ints5, Etv5, Epc1, Dazl, Cbln3, Bax, Rnf111, Nans, Zfp865, Otud7b, Tjp3, Rsph3b, Pet117, Kat14, Ints13,
Fgfr1op2, Acad12, Tulp4, Klhl36, Hacd1, Usf1, Atxn1, Slc37a3, Sfpq, Psma4, Lca5l, Foxj1, Eno1, Dock6, Dact2, Cpne3, Ass1, AY074887, Spart, Kit, Hivep1, Phf12, Thsd7a, Stxbp5l, Plekhf2,
Nr4a2, Crebrf, Crbn, Arhgap8, Stk35, Prkn, Plekhg2, Pacrg, Gcnt4, Nf2, Stxbp4, Prok2, Ppp4r2, Luzp1, Ggact, Cox11, Msantd2, Atp9a, Vapa, Pdk1, Lrrc73, Tob1, Birc6, Thop1, Tbc1d13
